# LYL1

Organism: Homo sapiens
Source: miEAA, miRTarBase mature

microRNAs (2):
- hsa-miR-10b-5p
- hsa-miR-335-5p
